Disease: arrhythmogenic right ventricular dysplasia 14
Species: Homo sapiens
Database: Rat Genome Database disease ontology annotations
Description: An arrhythmogenic right ventricular dysplasia that characterized by palpitations, chest pain, and presyncope and that has material basis in heterozygous mutation in the CDH2 gene on chromosome 18q12.
Identifier: DOID:0080959
Synonyms: arrhythmogenic right ventricular cardiomyopathy 14; ARVC14; ARVD14; familial arrhythmogenic right ventricular dysplasia 14
Parent terms: is a arrhythmogenic right ventricular cardiomyopathy; is a autosomal dominant disease
Evidence codes: IAGP association of genotype and phenotype

Genes annotated directly (2):
- CDH2 (cadherin 2): IAGP from ClinVar; IAGP from OMIM; IAGP from ClinVar PMID:25741868; 2 more
- RSRP1 (arginine and serine rich protein 1): IAGP from ClinVar PMID:25741868
